Organism: Mus musculus
Source: miEAA, miRWalk Pathways mature

microRNAs (15):
mmu-let-7b-5p, mmu-miR-124-3p, mmu-miR-127-5p, mmu-miR-15a-5p, mmu-miR-181a-5p, mmu-miR-22-3p, mmu-miR-24-3p, mmu-miR-30e-5p, mmu-miR-340-5p, mmu-miR-362-5p, mmu-miR-411-3p, mmu-miR-470-5p, mmu-miR-501-3p, mmu-miR-758-3p, mmu-miR-7b-5p

microRNA set: mmu00250 Alanine aspartate and glutamate metabolism
